# MP_ABNORMAL_CORNEOCYTE_MORPHOLOGY

Organism: Mus musculus
Source: MSigDB 2026.2.Mm, Mammalian Phenotype Ontology

any structural anomaly of the de-nucleated, dead keratin-filled squamous cell of the stratum corneum; a corneocyte is the last stage of development of a keratinocyte where the keratinocyte flattens, loses its nucleus and eventually delaminates from the epidermis

Members (18):
Abca12, Bcl11b, Cyp26b1, Cyp4f39, Evpl, Foxn1, Grhl3, Krt1, Krt2, Nin, Nipal4, Pkp1, Sdr9c7, Spink5, St14, Tmem79, Trpv3, Zfp750

Exact source: MP:0030605
